# Displacement of DNA glycosylase by APEX1

Organism: Homo sapiens
Source: miEAA, miRPathDB Reactome mature

microRNAs (1):
hsa-miR-6824-5p
